Organism: Drosophila melanogaster
Source: ChIP-Atlas target genes
Method: ChIP-seq peaks within 1 kb of the transcription start site, averaged over public experiments; at most 1,000 genes are listed

Genes ranked by mean peak score (1000):
ORY, toc, Fas2, sog, ldd, Pvf3, Antp, CG9896, Ect3, CG32647, lush, CG9372, CG7991, NetA, CG5160, kmr, retn, Fas3, Ac76E, klar, Lim1, Vsx2, nolo, Cipc, oc,
mtd, side, Wnt5, NetB, sick, pxb, grn, Eip63E, ap, bnl, Shmt, CG3726, SmydA-2, atos, Dh31-R, mamo, btd, betaTub60D, pnt, dsx-c73A, lbe, CG45263, CG6891, CCKLR-17D3, Vsx1,
kek1, caps, Nost, Tob, opa, unc-4, CG9010, jing, L, Ptx1, hth, ich, inv, E5, spir, wg, rut, otp, bi, mRpL53, CG33155, AGO1, Gmap, Galphai, wcy,
CG4949, CG42340, CG3918, robo2, Indy, Mnr, caup, Tpst, CG46311, rgn, eyg, fipi, CG3294, cv-2, en, Uba1, mts, Rack1, Abl, fz, CG17544, Hsp70Ba, Exn, Ald1, disco-r,
RNASEK, Snx27, Su(z)2, IntS6, Rtel1, Meltrin, drongo, Tet, soti, raskol, CG8173, brk, Eip75B, CG31998, NK7.1, CG42788, disco, Lip3, CG34309, Gbeta13F, CG10433, CG3408, CG2059, CG1677, RhoU,
Naxe, nsl1, c(3)G, Acyp2, ast, S, shn, Ip6k, Pde11, Vha55, Snx3, RpL41, NaCP60E, CG6006, Mhcl, CG31522, shot, stx, ras, stan, Hr39, CG31626, trol, Rpp20, COX6B,
CG33932, CG18809, RpL7, Ripalpha, RhoGAP19D, CG1812, ftz-f1, klu, Sfp26Ad, Gpdh1, cib, Psc, CG2924, msi, Nedd4, Spt20, dve, cpo, ss, jvl, eff, CG3164, noc, ppk29, eEF5,
Xrp1, spri, N, speck, GV1, BTBD9, Atg8a, Akt, nclb, CG30016, CG30015, Socs36E, CG17681, RpL15, ph-d, unc-5, tara, Obp18a, spz, Toll-7, nrv1, hppy, vg, ph-p, PAN3,
CG32486, mirr, RhoGAP18B, Der-1, Mrp4, ptc, ems, l(3)80Fg, cindr, Rac2, Srp54k, Gen, cnc, fy, emb, pzg, CG12974, mub, osp, RpL23A, tai, CG4733, alphaTub84B, Tailor, CG3548,
ATPsynF, CG11151, CG40228, CG9175, Pits, eas, srp, pyd, RpL38, CG10962, Oatp33Eb, CG5421, atl, Wsck, CG1628, Cyfip, Fkbp39, CG9932, tei, ush, CG17486, ttk, glec, Mettl3, KrT95D,
nanos, CG11779, Set2, CG1998, mys, fs(1)h, COX7AL2, pk, CG12828, lola, Sgsh, Tlk, Rala, InR, pico, Nup205, Imp, Gyf, eIF3c, CCHa1-R, CG8468, vig, rho, cad, mthl1,
SNRPG, egl, abd-A, CG13560, tna, Cyp1, Ufd1, NaPi-III, kek5, Elp6, Dic1, zfh1, TER94, IP3K1, Tsp42Ea, CG30159, aqz, Ten-m, Esyt2, Cftr, spirit, dnc, CG12065, Col4a1, Vha68-2,
yem, Ctl2, CG17683, scny, Tsp42Ee, Tsp42Ed, scyl, Klp98A, SoxN, Plp, Or71a, G9a, CG3038, l(3)80Fj, pnr, GstE12, Su(var)2-HP2, Sec61beta, Ilk, Trmt112, CG40045, p, CG8036, out, fz2,
Unc-115a, SCaMC, Dr, pod1, C3G, Mob2, Pde8, Prx2, smg, CG5087, betaCOP, Sox21b, yuri, H15, heph, CG2003, Best1, rdgA, CG43255, RpS20, CG17271, c12.2, c12.1, LpR2, MFS3,
sra, Bin1, Rbfox1, Unc-76, CG16903, RpL22, CG8306, tsr, sei, CG18766, CG31038, Top1, trh, Hsp70Bc, CkIalpha, trbl, Nuak, trbd, dmt, blow, RpL30, sdt, dally, LanB2, Vps33B,
Fur1, kibra, SmD3, Oda, CG5455, CG17883, Ste12DOR, GC, CG13928, Sema5c, RpL14, Nelf-E, CG10737, mfas, CG12730, aus, RpL10, Moe, Hsp70Bb, Men, Rab35, bun, Sar1, cno, Hsp70Bbb,
Fsn, Dp, hang, AnxB11, nub, wuho, Top3beta, emc, CG15211, osa, arr, RhoL, Zdhhc8, BCL7-like, apt, CG6106, Or9a, Neb-cGP, CG7149, CG12290, egr, Delta, blw, CG42260, PhKgamma,
Lrch, CLIP-190, Rho1, CG8414, CG13970, Socs16D, 14-3-3zeta, RpL5, Ltn1, CG9300, CG17490, Jasper, CG15528, l(1)G0320, RpS28b, AMPdeam, mRpS14, Naa15-16, His4:CG33909, His4:CG33905, His4:CG33903, His4:CG33901, His4:CG33889, His4:CG33887, His4:CG33885,
His4:CG33883, His4:CG31611, His3:CG33866, His3:CG33863, His3:CG33860, His3:CG33857, His3:CG33854, His3:CG33851, His3:CG33848, His3:CG33845, His3:CG33842, His3:CG33839, His3:CG33836, His3:CG33833, His3:CG33815, His3:CG33812, His3:CG33809, His3:CG33806, His3:CG33803, His3:CG31613, CG32533, Sirt2, CG4360, snRNP-U1-C, gukh,
eIF2gamma, Su(var)3-9, Set, spi, CG11788, CG10444, blot, msn, RpL8, CenG1A, eIF2A, pkaap, crp, vkg, sty, grh, CrebB, smash, alt, CG7655, Optix, jar, Spec2, RpL13A, Dph4,
trc, hoip, Pka-C1, CG32221, sesB, wgn, CG31223, Adss, His3:CG33830, His3:CG33827, His3:CG33824, His3:CG33821, His3:CG33818, Myc, CG3847, CG1146, Dfd, CG31637, dock, MFS10, Lasp, Dab, CG43954, CG3862, mam,
Ets21C, aop, Rab2, Mob4, SPoCk, psq, His2A:CG33865, His2A:CG33862, His2A:CG33850, His2A:CG33847, His2A:CG33844, His2A:CG33841, His2A:CG33838, His2A:CG33835, His2A:CG33832, SsRbeta, SpdS, Pgm1, Calr, dome, Ubqn, Eip78C, Sesn, CG46429, ct,
PAN2, Fkbp14, CG46395, AIMP1, Cbp53E, His2A:CG33808, His2B:CG33904, His2B:CG33898, His2B:CG33896, His2B:CG33894, His2B:CG33892, His2B:CG33890, His2B:CG33868, RpL3, CG6693, CkIIbeta, sd, CG11050, kuz, B4, jim, dlp, Usp7, RecQ5, bbg,
Iswi, CG33672, Mvk, Oatp74D, Lac, CaMKII, CG6333, Rop, Ras64B, Pino, RpS28a, Mgat2, Axn, Echs1, Ppa, Reg-5, Pez, Maf1, Cpr, Mocs1, CG6310, Tim17b, mRpS6, Cip4, Ziz,
Traf4, Obp28a, mura, CG5953, DIP-epsilon, CG13982, Tm1, CG45218, coro, nero, CG1910, bab2, Ptpmeg2, raw, His2B:CG33876, His2B:CG33874, His2B:CG33872, His2A:CG33859, His2A:CG33856, His2A:CG33853, vlc, Top2, GstD1, CG10026, His2A:CG33829,
His2A:CG33826, His2A:CG33823, His2A:CG33820, His2A:CG33817, His2A:CG33814, His2A:CG31618, CG14411, CG14408, RpL11, Wdr62, gw, dod, Baldspot, mld, zip, uzip, Pglym78, CG11882, sba, CG31141, NSD, BOD1, imd, Dp1, CG14253,
18w, milt, wnd, smo, CG17078, cnn, Golgin97, PGRP-LF, tsh, CG11629, Dscam1, CG10700, GEFmeso, CG42697, IP3K2, CG1764, bdg, CG42673, CG9281, CG15601, MED19, CG7430, Src64B, HDAC1, AdamTS-A,
eIF4G2, CG33111, fl(2)d, CG13339, Hers, CG13917, CG30195, CG2852, Pdp1, CG14629, Glyp, RpL37-1, mRpS16, cg, CG1142, CG9776, CG14645, Lk6, meso18E, CG13096, Rh5, fwd, Ythdc1, CG12010, Marf1,
Sumo, nmo, Sec61gamma, Pop4, CG12237, mago, Tmtc3, Thor, Ntan1, pdm3, mor, Pvr, Hel89B, ebd1, aralar1, bves, Stt3A, px, mtgo, CG11362, Ubr1, RpS29, CG32638, CG15717, sgl,
Act5C, Rtca, CG4199, pdgy, Sfmbt, CG5439, CG43925, CG2865, alph, CG31041, mew, CG15742, klg, fng, stl, CycB, corto, ctp, RpS5a, Chchd2, plum, eIF4A, Mpcp2, CG43246, CrebA,
Men-b, CG6051, vimar, CG30156, CG17002, Hsp70Ab, Hsp70Aa, cbt, CG12896, NAT1, chn, wit, car, Rab26, Pc, Grip84, Polr2F, Dronc, CG6685, Bcat, EcR, CG8034, Gyc76C, CG42637, Fmo-2,
nej, RpL23, CG13531, CG42458, ro, T48, Mapmodulin, RpL34b, CG8132, CG32369, Mef2, FER, gce, ps, Rtnl1, CG31145, Mec2, beta-Man, Spt-I, GLaz, vtd, Sik3, CG42855, CG17528, Nup93-1,
Clic, eEF1alpha1, Kdm2, Hex-A, ERp60, Ugt316A1, Sfxn2, CheA56a, CG30122, RnpS1, ck, Diedel, CG33679, CG2310, Pat1, BORCS6, spin, PlexB, CG42566, Svil, gro, CG9801, Nasp, omd, flfl,
trx, mib1, Slmap, KP78b, KP78a, Trl, LRP1, CG14757, CG43736, r-l, dmrt93B, beat-IIa, CG4612, Brca2, aux, CG31516, puml, TTLL12, edl, CG33791, CG18170, CG12104, xmas, baz, stwl,
lawc, CG3919, CG14434, Ulp1, Lsd-2, THADA, Mondo, Fhos, RIOK2, GlnRS, Drat, Cyt-b5, Pi3K21B, Hs6st, eIF3a, Capr, CG1074, l(2)34Fd, Rab14, Cam, CG9171, g, bbc, Pgk, Bacc,
cic, Jheh1, RpS30, Cyp4e2, Cpsf160, Asx, eIF2Bepsilon, Ocrl, Nrg, Doa, Gdap2, Tapdelta, nkd, Usp15-31, CG42663, vari, CG9328, Glut4EF, CG12054, ATPsynC, E(spl)mbeta-HLH, Myo31DF, CG6153, CG6094, CCT4,
Trf2, RpS3A, CG7458, Caf1-180, CG7156, 14-3-3epsilon, Sirt4, CG4119, CG10565, Atx2, mnb, CG6788, Idh, Idgf3, CG18135, TAF1B, Invadolysin, crc, tws, CG2519, crol, croc, Pvf2, MED21, Cortactin,
CG7326, Dora, AnxB9, scrib, Fbl6, His2B:CG33910, His2B:CG33908, His2B:CG33906, His2B:CG33902, His2B:CG33900, His2B:CG33888, His2B:CG33886, His2B:CG33884, His2B:CG33880, His2B:CG33878, His2B:CG33870, Dis3, Rrp5, REPTOR, RanBPM, Gale, foxo, UQCR-11, Hrb87F, B52,
Itpr, Eip74EF, lama, CG46456, TRAM, simj, His2B:CG17949, MED25, norpA, mRpL33, beat-IIIc, Gdh, Fer2LCH, Fer1HCH, Vha13, Nup58, CG5004, Pp2B-14D, SREBP, CG8026, CG45085, Ant2, hts, RpL21, RhoGEF3,
CalpA, olf186-M, mod(mdg4), mthl14, E(bx), Spn, Kpc1, CG42542, Pepck1, CG45087, CG32452, ArfGAP3, Gpo1, MYPT-75D, Cph, Sans, SCCRO3, CG3036, Bre1, esc, MCU, Df31, His2B:CG33882, Rm62, Chsy

Factor: Med (Medea)
